Organism: Mus musculus
Source: Gene Ontology annotations
Aspect: molecular function
Evidence codes: IBA biological aspect of ancestor; IDA direct assay; IEA electronic annotation; IMP mutant phenotype; ISO sequence orthology; ISS sequence or structural similarity

Genes annotated directly (4):
- Clpp: enables, IEA; IBA
- Clpx: contributes to, ISS; ISO
- Lonp1: enables, IDA PMID:12657466; IEA; IBA; ISO
- Yme1l1 (YME1-like 1 (S. cerevisiae)): enables, IDA (has input Opa1; part of positive regulation of mitochondrial fusion) PMID:24703695; IMP PMID:27495975; IDA (has input Opa1; part of positive regulation of mitochondrial fusion) PMID:33237841; IDA PMID:35172139; 4 more

Genes annotated directly: enables, IEA (4):
- Lonp2
- Afg3l2 (AFG3-like AAA ATPase 2)
- Spg7
- Afg3l1 (AFG3-like AAA ATPase 1)

GO term: ATP-dependent peptidase activity
Catalysis of the hydrolysis of peptide bonds, driven by ATP hydrolysis.
Identifier: GO:0004176
Parent terms: is a peptidase activity; is a ATP-dependent activity
